Gene list: SIN3A MEL cell line mm9
Species: Mus musculus
Database: Enrichr library ENCODE TF ChIP-seq 2015
Set type: target genes near binding peaks of a transcription factor in ChIP experiments
Resource: http://genome.ucsc.edu/ENCODE/downloads.html

Genes (2000):
1110036E04Rik, 1110038B12Rik, 1110038F14Rik, 1110065P20Rik, 1600029I14Rik, 1700001G17Rik, 1700003E16Rik, 1700016H13Rik, 1700056E22Rik, 1700066M21Rik, 1700088E04Rik, 1700105P06Rik, 1810030O07Rik, 1810044D09Rik, 1810055G02Rik, 2010320M18Rik, 2210016L21Rik, 2310011J03Rik, 2310061I04Rik, 2310068J16Rik, 3110021A11Rik, 3110045C21Rik, 4732491K20Rik, 4930429B21Rik, 4930483J18Rik,
4930558J18Rik, 4930563E22Rik, 4930579K19Rik, 4932412D23Rik, 4933421O10Rik, 5031425E22Rik, 5430416N02Rik, 5530601H04Rik, 5830454E08Rik, 6330549D23Rik, 9130401M01Rik, 9330151L19Rik, 9430038I01Rik, 9430083A17Rik, 9430091E24Rik, 9530068E07Rik, 9930012K11Rik, A230056J06Rik, A330041J22Rik, A330069E16Rik, A930009A15Rik, A930016O22Rik, AA465934, AA543186, AA987161,
Aaas, Aamp, Aasdh, Abat, Abcb8, Abcb9, Abcc10, Abcc4, Abcd4, Abcf1, Abcf2, Abhd17b, Acads, Acadvl, Acd, Aco1, Acot2, Acot9, Acox1, Acox3, Acsf2, Acsl4, Acss2, Actl6b, Actr1b,
Actr6, Acy1, Acyp1, Ada, Adam17, Adamts17, Adck1, Adck2, Adgrl1, Adi1, Adipor1, Adprm, Adra2a, Agap3, Agl, Ago3, Agpat2, Agpat4, Agtpbp1, Ahdc1, Ahsa1, AI462493, AI597479, AI846148, Aifm1,
Aifm2, Aimp2, Ak4, Akap8, Akr1b1, Aldh3a2, Aldh4a1, Alg1, Alg13, Alg14, Alkbh6, Alkbh7, Amigo1, Anapc13, Anapc16, Anapc4, Anapc5, Ankib1, Ankle1, Ankle2, Ankrd12, Ankrd16, Ankrd52, Ankrd9, Anks3,
Ano8, Antkmt, Antxr2, Anxa11, Anxa5, Anxa6, Ap1s3, Ap2b1, Ap2s1, Ap3b1, Ap3s1, Ap3s2, Ap4b1, Ap4m1, Ap5s1, Apaf1, Apba3, Apex1, Hap1, Apex2, Aph1a, Apmap, Apobec3, Apoo, Apoo-ps, Aptx,
Aqp11, Araf, Arb2a, Arfip1, Arhgap1, Arhgap12, Arhgap25, Arhgap26, Arhgap35, Arid5a, Arl10, Arl13b, Arl16, Arl2, Arl3, Arl4d, Armc6, Armcx3, Armcx5, Armh1, Arpc5l, Arsk, Dok1, Arv1, Asb13,
Asb7, Asic4, Asrgl1, Aste1, Atad1, Atad3aos, Atat1, Atf6, Atf6b, Atg3, Atg4b, Atg5, Atg9a, Atosa, Atp13a1, Atp2b4, Atp2c1, Atp5mc3, Atp5me, Atp5mf, Atp5mg, Atp6ap1, Atp6v0a1, Atp6v0c, Atp6v0c-ps2,
Atp6v0d1, Atp7a, Atp8b2, Atrip, Rad54l, AU040320, Aurka, AV051173, Aven, AW209491, AW549877, AY074887, B3galt4, B3galt6, B9d1, Babam2, Bax, Baz2a, Bbln, Bbs1, Bbs4, Bbs5, BC002163, BC003965, BC026590,
BC029214, BC029722, BC037704, BC048403, BC051226, BC055324, Bcas3, Bckdha, Bcl10, Bcl7c, Bhlha15, Bicd2, Bik, Blzf1, Bmp1, Bmp8a, Bmpr2, Bms1, Bola2, Brap, Brd8, Brip1, Brms1, Bst2, Btf3l4,
Bzw2, C1galt1, C1ra, C330013E15Rik, C530005A16Rik, C920009B18Rik, Ca5b, Cabin1, Cacnb1, Cacnb3, Cage1, Calm2, Calu, Cant1, Canx, Capza2, Capzb, Carm1, Cars2, Casc3, Castor2, Cbll1, Cbs, Cbx8, Cc2d1b,
Ccdc127, Ccdc134, Ccdc167, Ccdc180, Ccdc22, Ccdc28a, Ccdc40, Ccdc43, Ccdc51, Ccdc57, Ccdc59, Ccdc61, Ccdc71, Ccdc88b, Ccdc92, Cchcr1, Ccnc, Ccne2, Ccno, Ccnt1, Ccser2, Cct3, Cct6a, Cd1d1, Cd320,
Cd37, Cd46, Cd55, Cd9, Cdadc1, Cdc14a, Cdc20, Cdc25b, Cdc25c, Cdc37l1, Cdc42, Cdc42ep3, Cdc73, Cdca2, Cdca5, Cdca8, Cdh15, Cdip1, Cdk10, Cdk20, Cdk9, Cdkn2aip, Cdpf1, Cdr2l, Ceacam1,
Cebpz, Cenpi, Cep120, Cep128, Cep131, Cep19, Cep192, Cep20, Cep41, Cep43, Cep55, Cep57, Cep68, Cep85, Cetn3, Cfap119, Cfap410, Cfap68, Cfap96, Cfdp1, Cgrrf1, Chac1, Chac2, Chaf1a, Chaf1b,
Chchd2l2, Chchd5, Chek1, Chid1, Chlsn, Chmp1a, Chmp3, Chmp6, Chst12, Chtf18, Ciao2b, Ciao3, Cib2, Cirsr, Ciz1, Ckap2l, Cks1b, Clasp1, Clasrp, Clcc1, Clcn3, Clcn5, Clec16a, Cln5, Clp1,
Clpp, Clpx, Clta, Cmss1, Cnbd2, Cnih1, Cnn2, Cnnm4, Cnot4, Cnppd1, Cnst, Coa4, Coa7, Coasy, Cog7, Cog8, Commd10, Cops6, Cops7b, Cops8, Copz1, Coq10b, Coq8b, Coro1b, Cox11,
Cox14, Cox7a2, Cox7a2l, Cpap, Cpeb3, Cpsf3, Cpsf4, Cpt1a, Cptp, Crcp, Creld2, Crip1, Crlf3, Crot, Cryl1, Cs, Csnk1a1, Csnk1g2, Csnk1g3, Csnk2b, Csrnp2, Cstf2, Cth, Ctnnbl1, Ctsl,
Cul4a, Cwc15, Cwc25, Cwf19l2, Cyb561, Cyb5r3, Cyp4f16, D030047H15Rik, D2hgdh, D330023K18Rik, D330041H03Rik, D3Ertd751e, Dbf4, Dbt, Dcaf11, Dcaf17, Dcaf6, Dcaf7, Dclre1b, Dclre1c, Dcps, Dctn1, Dctn3, Dctpp1, Dcun1d3,
Dcxr, Ddb2, Ddhd1, Ddt, Ddx10, Ddx19a, Ddx21, Ddx23, Ddx24, Ddx27, Ddx41, Ddx5, Ddx51, Ddx56, Dedd, Dennd1c, Desi1, Dgat1, Dhdds, Dhrs11, Dhrs13, Dhrs7, Dhx30, Dhx35, Dhx38,
Dhx40, Dhx58, Diablo, Dis3, Dlec1, Dleu2, Dmac2l, Dnaaf4, Dnaaf5, Dnaaf8, Dnai4, Dnaja3, Dnajb6, Dnajc16, Dnajc17, Dnajc18, Dnajc21, Dnal1, Dnal4, Dnase1l1, Dock2, Dolpp1, Dop1b, Dpagt1, Dpcd,
Dpf3, Dpp3, Dpp7, Dpp8, Dpp9, Drap1, Drc2, Drc4, Drg2, Dsn1, Dtl, Dtnbp1, Dubr, Dus1l, Dusp12, Dusp16, Dusp18, Dusp19, Dusp23, Dusp5, Dusp6, Dusp7, Dxo, Dynlrb1, E130215H24Rik,
E130317F20Rik, E2f1, E2f7, Ears2, Ecd, Ece1, Echs1, Ecsit, Edf1, Edrf1, Eef1akmt1, Eef1d, Eef1e1, Efnb1, Ehbp1l1, Eif1, Eif1ad, Eif2b1, Eif2b4, Eif2b5, Eif2d, Eif2s3x, Eif2s3y, Eif3b, Eif4a3,
Eif6, Elp1, Elp6, Emc3, Emc7, Emc9, Emilin2, Emsy, Endov, Entpd7, Entr1, Eola1, Epc1, Ephx1, Eps15l1, Eral1, Erap1, Erc1, Ercc3, Ercc6, Ercc6l, Ercc8, Erh, Eri3, Erlec1,
Erlin2, Erp44, Espl1, Esrra, Ess2, Esyt1, Etaa1, Etv3, Etv4, Exd2, Exo5, Exoc3, Exoc8, Exosc4, Exosc9, Ezr, F730035M05Rik, Faah, Fads1, Faf2, Fahd2a, Fam107b, Fam110a, Fam149b, Fam162a,
Fam199x, Fam20b, Fam227a, Fam76a, Fam98c, Fancd2, Fancg, Farp2, Farsb, Fau, Fbxl12os, Fbxl4, Fbxl6, Fbxl8, Fbxo11, Fbxo25, Fbxo33, Fbxo45, Fbxo47, Fbxo9, Fbxw11, Fbxw9, Fdxacb1, Fen1, Fibp,
Ficd, Fig4, Firre, Fis1, Fkbp8, Fkrp, Flad1, Flcn, Fmo5, Fn3krp, Fos, Fosl1, Foxk1, Foxo4, Frs3, Fto, Fundc2, Fus, Fuz, Fxn, Fxr2, Fyco1, Fzd9, Gaa, Gabarapl2,
Gabbr1, Gak, Galnt7, Gan, Gapdh, Gas2l1, Gata1, Gata3un, Gatb, Gatc, Gatd1, Gbf1, Gbp7, Gcc2, Gcdh, Gdf9, Gdpd1, Gdpgp1, Gfer, Gfm2, Gfpt2, Gfus, Gga1, Gga3, Ggcx,
Ggn, Ghdc, Gla, Gle1, Glmn, Glod4, Glt8d1, Gm10548, Gm10785, Gm14023, Gm14325, Gm14379, Gm16023, Gm16062, Gm19710, Gm1976, Gm20605, Gm2061, Gm20756, Gm4532, Gm5113, Gm5129, Gm527, Gm6034, Gm6329,
Gm6787, Gm9776, Gm9895, Gmeb2, Gnb1l, Gnl3l, Golga3, Golm1, Golph3l, Gorab, Gorasp1, Gosr2, Got1, Gpalpp1, Gpank1, Gpc4, Gphr, Gpn1, Gpr107, Gprasp1, Gpsm3, Gpt2, Grb2, Grk4, Grwd1,
Gsta4, Gstm4, Gtf2h1, Gtf2h3, Gtf2h4, Gtf2h5, Gtf3c1, Gtf3c2, Gtpbp4, H2-K1, H2-T11-ps, H2az2, Habp4, Hadh, Haghl, Harbi1, Hat1, Haus7, Haus8, Hax1, Hbegf, Hcfc1, Hcfc1r1, Ppox, Hdac1,
Hdac11, Hdac3, Hdgfl2, Hdlbp, Heatr1, Helb, Helz, Helz2, Hemk1, Herc2, Hexd, Hgs, Hif1an, Higd2a, Hikeshi, Hinfp, Hint3, Hipk1, Hltf, Hmg20a, Hmga2-ps1, Hmgb3, Hmgxb3, Hmox1, Hnrnpdl,
Hnrnpll, Hnrnpul1, Cpd, Homer3, Homez, Hras, Hs2st1, Hsf1, Hsp90ab1, Hspa14, Hsph1, Htatsf1, Hyal2, Hyal3, Hycc2, Hyi, Hyls1, Icam1, Idh3g, Idi1, Ier3ip1, Ifi27, Ifnar1, Ift122, Ift172,
Ift20, Ift22, Ift38, Ift46, Ift52, Ift54, Ift57, Ift88, Igf2r, Ik, Ikbkb, Ikbke, Ikbkg, Ikzf5, Il11ra1, Il6ra, Ilf3, Immt, Imp4, Impa2, Impdh2, Ing4, Inpp5f, Inpp5k, Insig1,
Insr, Ints1, Ints4, Intu, Ipo4, Iqcc, Irak1bp1, Irak4, Ireb2, Irf2, Isca2, Isg20l2, Isoc2b, Isyna1, Itgb3bp, Itgb7, Itpa, Itpkc, Ivd, Jdp2, Jpt2, Jpx, Kank2, Kantr, Kat2a,
Kat6b, Kat7, Kat8, Kbtbd3, Kbtbd7, Kbtbd8, Elk1, Kctd2, Kctd7, Kdelr2, Kdm2a, Kdm5d, Kdsr, Khk, Kif17, Kif18a, Kif21b, Kif2a, Kif2c, Kif4, Kifbp, Kifc1, Klf1, Klf11, Klhdc4,
Klhdc8b, Klhl12, Klhl15, Klhl9, Kmt2a, Krit1, Krtcap2, Kyat1, L2hgdh, L3hypdh, Lag3, Lage3, Lamtor4, Lancl1, Lap3, Lca5l, Lclat1, Lcmt1, Lcmt2, Lekr1, Leng9, Leo1, Letm1, Lhfpl5, Lhpp,
Liat1, Lig3, Limd2, Lin37, Llgl1, Llph, Lmbr1l, Lmf1, Lmnb2, LOC100504703, LOC666331, Lpin2, Lrch1, Lrch4, Lrguk, Lrig2, Lrp10, Lrp11, Lrpprc, Lrrc14, Lrrc27, Lrrc51, Lrrc56, Lrwd1, Lsg1,
Lsm2, Lsm5, Lss, Luc7l2, Ly96, Lypla1, Lysmd3, Lzic, Lztfl1, Mad1l1, Mad2l2, Madd, Maea, Maff, Magt1, Man2c1, Manbal, Manf, Map2k2, Map3k11, Map3k14, Map4, Mapk6, Mark4, Mars1,
Mastl, Mau2, Mavs, Mbd4, Mbd5, Mboat7, Mccc1, Mcfd2, Mcm4, Mcph1, Mcur1, Mdc1, Mdm4, Med1, Med12, Med24, Med26, Med27, Med28, Med9, Med9os, Megf8, Megf9, Meiob, Men1,
Mepce, Metrn, Mettl18, Mettl25, Mettl25b, Mettl8, Mfsd12, Mfsd8, Mib2, Micos13, Mid1ip1, Mief1, Mif4gd, Miga2, Miip, Mims1, Mindy2, Mir1894, Mir1956, Mir2861, Mir5131, Mirt1, Mis12, Mis18a, Mix23,
Mknk1, Mks1, Mlf2, MLL2, Mllt1, Mlx, Mmachc, Mmgt1, Mmut, Mob3a, Mob3c, Mob4, Mocs2, Mogs, Mon1a, Mon2, Mpi, Mplkip, Mpp2, Mpz, Mrm3, Mrnip, Mrpl11, Mrpl15, Mrpl21,
Mrpl30, Mrpl35, Mrpl37, Mrpl4, Mrpl43, Mrpl47, Mrpl9, Mrps10, Mrps16, Mrps17, Mrps18a, Mrps23, Mrps27, Mrrf, Msh5, Msi2, Msmo1, Msto1, Mtbp, Mtcp1, Mterf4, Mtg2, Mthfd1, Mthfr, Mtif2,
Mtmr12, Mtmr14, Mtmr2, Mtmr4, Mtor, Mvb12a, Mvk, Mvp, Mxd1, Myl12b, Myl6, Myo9b, Naa10, Nab1, Nagk, Naip2, Nap1l4, Napa, Nat8f1, Naxd, Nbdy, Nbeal2, Ncapd3, Ncapg, Ncapg2,
Ncaph, Ncdn, Nck1, Nckap5l, Nckipsd, Ndc1, Ndc80, Ndrg2, Ndufa1, Ndufa12, Ndufa13, Ndufa3, Ndufa5, Ndufa7, Ndufaf3, Ndufaf5, Ndufaf6, Ndufaf7, Ndufaf8, Ndufb6, Ndufs5, Ndufv1, Ndufv2, Neat1, Nedd4l,
Nek2, Nelfe, Nemf, Nemp1, Neurl4, Nfatc3, Nfe2, Nfe2l1, Nfkbil1, Nfs1, Nfxl1, Ngdn, Nhej1, Niban2, Nicn1, Nip7, Nipal3, Nlrp10, Nme4, Nmral1, Nnt, Noc4l, Nol10, Nol6, Nop2,
Nosip, Noxo1, Npat, Nphp1, Cnp, Nprl2, Nr1h2, Nr6a1, Nrde2, Nrxn1, Nsa2, Nsdhl, Nsmce2, Nsrp1, Nt5m, Ntan1, Ntaq1, Ntf5, Ntmt1, Nubpl, Nudcd1, Nudt13, Nudt16, Nudt19, Nufip1,
Nup42, Nup43, Nup85, Nup88, Nup93, Oas1b, Oat, Oaz1, Oaz1-ps, Oaz2, Obi1, Odad4, Odf2l, Ofd1, Oga, Ogdhl, Ogfod3, Ogfr, Ogg1, Orai3, Ormdl1, Oser1, Ostc, Otud6b, Ovca2,
Oxnad1, P2ry1, P3h1, P4hb, Pabir2, Pabpc4, Pacs1, Paf1, Paics, Pak1ip1, Pak4, Pard6a, Parn, Parp10, Parp4, Parvb, Pbdc1, Pbxip1, Pcca, Pcmtd2, Pcna, Pcnt, Pcsk7, Pdcd10, Pdcd2,
Pdcd6, Pdcd7, Pdgfrb, Pdhb, Pdia2, Pdp1, Pdp2, Pdpr, Pdxk, Pdxk-ps, Pelp1, Per2, Pex3, Pex5, Pfas, Pfn1, Pgap3, Pigf, Pgghg, Pgls, Pgpep1, Phf12, Phf20, Phf21b, Phldb3,
Phospho2, Pigb, Pigbos1, Pign, Pigs, Pigu, Pigx, Pih1d2, Pik3c2b, Pik3c3, Pik3cg, Pik3r5, Pin1, Pin4, Pip4k2b, Pip5k1a, Pisd, Pitpnb, Pitpnm1, Pja2, Pkm, Pkmyt1, Pla2g15, Pla2g6, Plaa,
Plag1, Plcl2, Plekhf1, Plekhm1, Plk1, Plk3, Plpp7, Pls3, Pmm1, Pmm2, Pmpca, Pms1, Pms2, Pnkp, Pnpt1, Poc1a, Poc1b, Pofut2, Pola2, Polb, Pold2, Pold4, Poldip2, Pole3, Rpa2,
Polr1c, Polr1e, Polr1h, Polr1has, Polr2d, Polr2e, Polr2f, Polr2k, Polr3b, Polr3d, Polr3f, Pop5, Pop7, Ppara, Ppcdc, Ppdpf, Ppfia1, Ppfia3, Ppib, Ppih, Ppil1, Ppil3, Ppp1r12b, Ppp2r1a, Ppp2r5d,
Ppp4c, Ppp6r2, Pqbp1, Pradc1, Praf2, Prag1, Prdm15, Prdm4, Prdx5, Prelid1, Prep, Prepl, Prim2, Prkag2, Prkcsh, Prkn, Prkrip1, Prkx, Prmt5, Prorp, Prpf31, Prpf6, Prr13, Prr3, Prxl2a,
Prxl2c, Psen1, Psenen, Psma4, Psmb1, Psmb4, Psmb6, Psmd10, Psmd2, Psme1, Psme3, Psmg1, Psph, Ptcd1, Ptcd2, Ptcd3, Ptges2, Ptges3l, Ptov1, Ptpa, Ptpn23, Lars1, Ptrh1, Ptrh2, Pum3,
Pus3, Pwp2, Pxylp1, Pycr1, Pycr2, Pygl, Pyroxd2, Qrsl1, Qtgal, Qtrt2, Rab11fip4os1, Rab13, Rab27a, Rab39a, Rab5if, Rabep2, Rabif, Racgap1, Rad52, Rad54l2, Rad9a, Rad9b, Ramac, Ramacl, Ranbp10,
Ranbp6, Rangrf, Rap1gds1, Rap2a, Rap2c, Rapgefl1, Rassf7, Rbak, Rbbp4, Rbbp6, Rbfa, Rbis, Rbm41, Rbm42, Rbm5, Rbm8a, Rbx1, Rdh12, Recql, Reep4, Renbp, Rere, Retreg3, Retsat, Rev1,
Rexo4, Rgs14, Rgs19, Rheb, Rhebl1, Rhoq, Ring1, Riok1, Riok2, Riok3, Ripk2, Ripk3, Rmnd5b, Rnf126, Rnf139, Zfp36, Rnf215, Rnf34, Rnft1, Rnh1, Rnmt, Rnps1, Ropn1l, Rp9, Rpa1,
Rpa3, Rpap2, Rpap3, Rpf1, Rpl10, Rpl18, Rpl22l1, Rpl7l1, Rpp30, Rps19bp1, Rps25, Rps27l, Rps28, Rps6ka4, Rpusd4, Rrm2b, Rrp36, Rrp8, Rsad1, Rsl1d1, Rsl24d1, Rsph3a, Rsph9, Rsu1, Rtf2,
Rtn4ip1, Ruvbl2, Rwdd1, Rwdd2b, Rwdd4a, Safb2, Samm50, Samtor, Sanbr, Sap30, Sap30bp, Sapcd1, Sar1a, Sass6, Sbno2, Scaf11, Scaf8, Scarb2, Sclt1, Scrn2, Scrn3, Scyl2, Sdf2, Sdf2l1, Sdha,
Sdhaf1, Sec11a, Sec13, Sec16a, Sec22b, Sec22c, Sec23b, Sec24c, Sec61a1, Sec61b, Secisbp2, Secisbp2l, Selenof, Selenoh, Selenok, Selenoo, Selplg, Sema4c, Senp2, Senp3, Septin11, Septin2, Septin5, Serac1, Serf1,
Serf2, Serhl, Sertad1, Sertad2, Sertad3, Setd5, Setd7, Setdb1, Setx, Sf3b6, Sfswap, Sfxn3, Sgta, Sh3bgrl3, Sh3bp5, Sh3glb1, Shisa5, Siah1b, Siral2, Sirt2, Ska1, Ska2, Skic3, Slain2, Slc10a7,
Slc12a9, Slc17a5, Slc18a1, Slc20a1, Slc25a1, Slc25a10, Slc25a14, Slc25a15, Slc25a30, Slc25a40, Slc25a43, Slc29a2, Slc2a8, Slc30a5, Slc30a6, Slc31a1, Slc33a2, Slc35a2, Slc35a4, Slc35b1, Slc35d1, Slc35f6, Slc38a7, Slc39a1, Slc39a13,
Slc39a14, Slc39a6, Slc46a1, Slc61a1, Slc66a3, Slc7a6, Slc7a6os, Slc9a6, Slc9a8, Slitrk6, Sltm, Smarcc1, Smarcd1, Smc2, Smg6, Smkr1-ps, Smox, Smu1, Smug1, Smyd2, Smyd4, Snapc2, Snapin, Snf8, Snhg10,
Snord42b, Snrnp40, Snrpg, Snx18, Snx8, Snx9, Acat2, Spa17, Spag8, Spata2, Spata33, Spata7, Spdl1, Spef1, Spef2, Sphk2, Spink10, Sppl3, Spring1, Spryd3, Spryd4, Spsb3, Spty2d1, Srebf2, Srgap2,
Srp19, Srp72, Srpk2, Srpra, Srr, Srrm1, Srsf6, Ss18l1, Ssbp1, Ssr2, Ssr4, St13, St8sia4, Stambp, Stard3, Stard8, Stat1, Stat2, Stat6, Stc2, Steep1, Stk10, Stk11ip, Stk26, Stmn1,
Stoml2, Stox1, STRA13, Stradb, Strn, Stx4a, Stx8, Sucla2, Sugp1, Sugt1, Sun1, Suox, Supt6, Surf1, Surf2, Suv39h2, Swsap1, Syf2, Syn1, Syp, Syt14, Syvn1, T2, Tacc1, Tada2b,
Taf1, Taf15, Taf1b, Taf2, Taf3, Taf5, Taf7, Taf8, Taf9, Tapbpl, Tbc1d1, Tbc1d10a, Tbc1d15, Tbc1d16, Tbc1d24, Tbc1d31, Tbc1d8b, Tbc1d9b, Tbccd1, Tbck, Tbrg3, Tbrg4, Tceal9, Tceanc, Tcn2,
Tctn1, Tdrd9, Tead3, Tecpr2, Tefm, Telo2, Ten1, Tent4a, Tent5c, Tepsin, Tesk2, Tex2, Tfb1m, Tfcp2, Tfpt, Tgds, Tgfbrap1, Tgoln1, Thada, Thap4, Thoc3, Thop1, Thtpa, Thumpd1, Timeless,
Timm17b, Timm22, Timm50, Tinf2, Tiprl, Tle6, Tlk1, Tm2d1, Tma7, Tmco6, Tmed1, Tmed5, Tmem101, Tmem107, Tmem120a, Tmem140, Tmem184b, Tmem186, Tmem208, Tmem217, Tmem218, Tmem232, Tmem237, Tmem240, Tmem33,
Tmem39b, Tmem53, Tmem59, Tmem65, Tmem94, Tmem9b, Tmf1, Tmtc4, Tmub1, Tmub2, Tnfaip1, Tnfaip8l1, Tnfsf9, Tnpo3, Tnrc6b, Toe1, Tomm22, Tomm40, Tomm6, Tomt, Tonsl, Top1mt, Tor1aip1, Tpd52l2, Tpp2,
Tpra1, Tprkb, Tpt1, Tradd, Traf2, Traf4, Traf5, Trafd1, Trak2, Trap1, Trappc1, Trappc10, Trappc11, Trappc13, Trappc2, Trappc4, Trappc8, Trappc9, Treml2, Trim11, Trim27, Trim59, Trip12, Trmt1, Trmt10b,
Trmt112, Trmt1l, Trmt2a, Trmt44, Trmt6, Trnau1ap, Troap, Trp53bp1, Trp53cor1, Trp53rkb, Tsen34, Tsku, Tsn, Tspan14, Tspyl2, Tsr3, Ttk, Ttc1, Ttc13, Ttc21a, Ttc38, Ttc4, Ttf2, Ttll5, Ttll9,
Ttyh3, Tubb2b, Tubb4b, Tufm, Tuft1, Tusc2, Twf1, Txlng, Txn1, Txndc11, Txndc17, Txnrd2, Tyw1, Tyw2, Tyw5, Uba6, Ubald1, Ubap2l, Ubash3a, Ube2d-ps, Ube2f, Ube2j1, Ube2n, Ube2q1, Ube2s,
Ube2v1, Ubfd1, Ubiad1, Ubl4a, Ubn1, Ubr3, Ubr7, Ubxn1, Ubxn6, Uchl3, Uck1, Ufm1, Umad1, Upf3b, Uqcr10, Uqcrb, Usf1, Uso1, Usp2, Usp20, Usp27x, Usp30, Usp32, Usp4, Utp25,
Utp3, Uxs1, Uxt, Vamp4, Vapb, Vcl, Vma21, Vma22, Vps13b, Vps26a, Vps26b, Vps26c, Vps29, Vps33a, Vps33b, Vps35, Vps41, Vps45, Vps51, Vps9d1, Vrk3, Wars1, Washc1, Wbp1l, Wdfy2,
Wdr18, Wdr25, Wdr31, Wdr45, Wdr46, Wdr48, Wdr5, Wdr54, Wdr55, Wdr59, Wdr6, Wdr7, Wdr81, Whr1, Wipi2, Wnk4, Xaf1, Xlr3b, Xpa, Xrcc1, Xrcc5, Xrn2, Yars1, Yif1a, Yipf1,
Yipf2, Yipf3, Yju2, Yju2b, Ypel5, Yrdc, Zbtb12, Zbtb17, Zbtb22, Zbtb26, Zbtb3, Zbtb44, Zbtb48, Zbtb5, Zbtb9, Zc2hc1a, Zc3h15, Zc3h3, Zcchc24, Zcchc9, Zdhhc14, Zdhhc8, Zdhhc9, Zfhx2, Zfp13,
Zfp142, Zfp169, Zfp182, Zfp213, Zfp260, Zfp263, Zfp276, Zfp277, Zfp281, Zfp36l2, Zfp426, Zfp449, Zfp451, Zfp456, Zfp458, Zfp472, Zfp473, Zfp51, Zfp52, Zfp563, Zfp566, Zfp568, Zfp579, Zfp58, Zfp59,
Zfp593, Zfp595, Zfp599, Zfp609, Zfp62, Zfp623, Zfp647, Zfp655, Zfp661, Zfp672, Zfp688, Zfp689, Zfp7, Zfp706, Zfp719, Zfp729a, Zfp738, Zfp740, Zfp758, Zfp759, Zfp760, Zfp764l1, Zfp772, Zfp780b, Zfp85,
Zfp850, Zfp873, Zfp874a, Zfp874b, Zfp933, Zfp94, Zfp944, Zfp948, Zfp952, Zfp953, Zfp958, Zfp970, Zfp974, Zfp994, Zfyve1, Zfyve19, Zfyve21, Zkscan5, Zmym1, Zmym3, Znhit3, Znrd2, Zswim3, Zswim7
